Organism: Escherichia coli K-12
Source: Gene Ontology annotations
Aspect: molecular function
Evidence codes: IEA electronic annotation

Genes annotated directly (1):
- ispD: enables, IEA

Further genes annotated to more specific terms (6):
- cca (fused CCA tRNA nucleotidyltransferase/phosphohydrolase)
- cdsA (CDP-diglyceride synthetase)
- kdsB
- mocA
- thiI (tRNA uridine 4-sulfurtransferase)
- ynbB (putative CDP-diglyceride synthase)

GO term: cytidylyltransferase activity
Catalysis of the transfer of a cytidylyl group to an acceptor.
Identifier: GO:0070567
Parent terms: is a nucleotidyltransferase activity
Child terms with annotated genes: phosphatidate cytidylyltransferase activity (2); CCA tRNA nucleotidyltransferase activity (2); 3-deoxy-manno-octulosonate cytidylyltransferase activity (1); 2-C-methyl-D-erythritol 4-phosphate cytidylyltransferase activity (1); molybdenum cofactor cytidylyltransferase activity (1); CCACCA tRNA nucleotidyltransferase activity (1)
